Organism: Bos taurus
Source: Gene Ontology annotations
Aspect: biological process
Evidence codes: IBA biological aspect of ancestor

Genes annotated directly (1):
- ETF1 (eukaryotic translation termination factor 1): involved in, IBA

GO term: cytoplasmic translational termination
The process resulting in the release of a polypeptide chain from the ribosome in the cytoplasm, usually in response to a termination codon.
Identifier: GO:0002184
Parent terms: is a translational termination; part of cytoplasmic translation
